Cell type: Splat_422, allen brain
Species: Homo sapiens
Database: Human Reference Atlas ASCT+B tables
Located in: brain
Organ: allen brain
References: Siletti, Kimberly et al. 2022. "Transcriptomic diversity of cell types across the adult human brain." bioRxiv. https://doi.org/10.1101/2022.10.12.511898; https://doi.org/10.1101/2022.10.12.511898

Gene markers (4):
- LHX6 (LIM homeobox 6)
- ADARB2 (adenosine deaminase RNA specific B2 (inactive))
- TMEM255A (transmembrane protein 255A)
- PEG10 (paternally expressed 10)
